Organism: Rattus norvegicus
Source: Alliance of Genome Resources disease annotations
Evidence codes: IEA electronic annotation

Associated genes (15):
- Nppa (natriuretic peptide A): implicated via orthology, IEA based on NPPA (Hsa)
- Kcne2 (potassium voltage-gated channel subfamily E regulatory subunit 2): implicated via orthology, IEA based on KCNE2 (Hsa)
- Zfhx3 (zinc finger homeobox 3): implicated via orthology, IEA based on ZFHX3 (Hsa)
- Myl4 (myosin, light chain 4): implicated via orthology, IEA based on MYL4 (Hsa)
- Kcnq1 (potassium voltage-gated channel subfamily Q member 1): implicated via orthology, IEA based on KCNQ1 (Hsa)
- Nup155 (nucleoporin 155): implicated via orthology, IEA based on NUP155 (Hsa)
- Scn1b (sodium voltage-gated channel beta subunit 1): implicated via orthology, IEA based on SCN1B (Hsa)
- Gja5 (gap junction protein, alpha 5): implicated via orthology, IEA based on GJA5 (Hsa)
- Nkx2-6 (NK2 homeobox 6): implicated via orthology, IEA based on NKX2-6 (Hsa)
- Scn2b (sodium voltage-gated channel beta subunit 2): implicated via orthology, IEA based on SCN2B (Hsa)
- Scn5a (sodium voltage-gated channel alpha subunit 5): implicated via orthology, IEA based on SCN5A (Hsa)
- Kcna5 (potassium voltage-gated channel subfamily A member 5): implicated via orthology, IEA based on KCNA5 (Hsa)
- Kcnj2 (potassium inwardly-rectifying channel, subfamily J, member 2): implicated via orthology, IEA based on KCNJ2 (Hsa)
- Abcc9 (ATP binding cassette subfamily C member 9): implicated via orthology, IEA based on ABCC9 (Hsa)
- Gata5 (GATA binding protein 5): implicated via orthology, IEA based on GATA5 (Hsa)

Further genes annotated to more specific terms (1):
Scn3b

Disease: familial atrial fibrillation
An atrial fibrillation that has material basis in autosomal dominant inheritance of the familial atrial fibrillation (ATFB) genes.
Identifier: DOID:0050650
Synonyms: ATFB; familial atrial fibrillations
Parent terms: is a atrial fibrillation
Child terms with annotated genes: Brugada syndrome 7 (1)
